Set: planum temporale, right
Species: Homo sapiens
Database: Harmonizome dataset Allen Brain Atlas Adult Human Brain Tissue Gene Expression Profiles
Set type: tissue
Association: gene-tissue associations by differential expression of gene across tissues
Measurement: gene expression by microarray

High expression (510):
TMOD4, OR2V2, EHD2, SIGLEC11, CLDN6, C11orf86, DSCR4, POU5F2, HYLS1, MUCL1, PP12613, ACTG2, CHRNA9, ZNF689, ARMC5, TAGLN, DES, LOC284412, RXFP3, OR1N2, H4C11, H4C6, FAM30A, PFN3, NYAP1,
CCDC9, ESS2, EPOR, C1QTNF4, EVC, FTH1P14, TMEM160, TNNI2, DCAF12, TINAGL1, LEF1-AS1, RUVBL1, CD200R1, CACNA1D, ZNF628, TPM2, H4C12, IL17C, CNN1, VCX3A, OR2A5, NRSN2, SARDH, IGFL4, LINC00442,
GRHL1, CPN1, PKNOX2, THAP3, LOC646548, CCL1, BCL2L2, MGP, SAP130, LRCOL1, ADNP2, ALDH3A1, PCDHGA4, TMPRSS15, XPO7, RASA3, ZNF358, LOC100129831, C1QL4, B4GALNT3, C12orf42, ZNF835, LOC100132304, ISLR, NANOS3,
PCARE, LOC100287728, PLN, ANTKMT, HCFC1, OR5A2, RNF38, GGN, TNFSF13B, RHPN1, TRAPPC5, MYH11, HTR3B, GPR84, SIRPB1, SLC22A10, HAPSTR1, CACNG7, VGLL2, EXT2, PTGS2, KLHL14, SDK1, GUCY2F, ABCC11,
LOC730098, CASC15, FGF18, LINC00470, TLCD1, LOC729458, GGA3, NDUFB1, MRPL41, CFHR4, SAA2, TRAPPC9, DUSP7, IL12RB1, GPN2, TULP2, GDPGP1, TNR, ZBTB45, DNAJC11, PRM3, BMS1P12, ACTA2, ARSB, FLJ38668,
CELA1, LSP1, MKI67, EPN1, AFAP1, OR2M1P, FAM25A, OTC, PRRT3, TINAG, LOC200726, PRH2, CYP21A2, ADAMTS10, MNT, CLPB, PAGE1, ANGPTL8, CNTN5, GNB1, GLYR1, GRIN3A, SPATA31C1, ITIH4, RSPH3,
PXYLP1, YWHAH-AS1, HMCN2, WDR24, LUM, PLEKHA6, MTFMT, SOBP, GGTLC1, EXT1, MYL9, LCN15, SMIM1, SH3BP5L, CYP2F1, MICALL2, GJA5, ARG1, DNPH1, KRTAP21-2, RNF208, ZBTB24, PCDHB11, COL23A1, ZNF697,
MRPL55, KNDC1, RGR, OR2M3, TNPO2, SPDYA, TMEM86B, TNNT3, REXO4, WNT8A, OR10H1, GPC1, MRPL44, MEIOB, SERPINB10, PTCHD4, FERRY3, MYL6B, GNAQ, SLC24A4, ATP9A, KRT17P5, VAC14, DNLZ, IP6K1,
PALM, THY1, AMHR2, MGAT1, AFG1L, ZNF444, CORO6, TMEM38A, EXOSC4, FTCD, ASPDH, UBXN10, SYT13, LINGO2, FAM27E5, FCRL2, COQ7, PCDHB7, GADD45GIP1, FKBP8, BBLN, RASA4CP, PCDHB12, CSRNP2, VSTM5,
BRI3BP, CELA3A, OXLD1, ANAPC1, ADGRA1, LOC284072, HCAR2, DYRK1A, POMK, PTPN9, HROB, PRCC, PRDM8, MOCS3, NF1, NUCB1, TRABD2A, MAGEA2, LINC00689, TPO, ZNF428, ACVR1B, CSPG5, KRT14, SYT7,
DRD3, DKK2, LOC729887, PCDH1, COL5A3, NAT14, EGFL7, TRIAP1, LOC100130811, CXCR1, FOXH1, GLT1D1, STX1B, MFAP4, ZC3H8, TNFRSF4, ADRB1, HRH2, TMC5, HECW1, MMP23A, TMEM234, KRTAP5-AS1, SYPL2, TEKT5,
ATP5F1D, ARHGAP33, CCAR2, ZNF71, GOT1L1, KCNK13, CXCL8, ZNF574, CNTNAP1, OTOGL, E2F2, PGLYRP2, C12orf57, NDUFA13, GPR35, PBX2, CST3, LRFN2, FOXK2, DLGAP3, RBBP8NL, ZNF780B, TCEAL8, SLC28A1, HFE,
LRFN3, CCL4, TMIE, OR4F21, NEU4, C4orf36, UNC5D, OR14A16, SLC25A52, HGF, GCGR, PPP1R9B, H2BC4, SLC22A7, KCNA2, ILDR2, TMEM223, TTC9B, SLC35E1, SLC6A20, ZNF7, KY, PCDHB9, LSM11, SERTAD1,
CDC6, LINC00663, LTB, IPO5, ARL6IP4, LARP4B, UBALD1, MGAT5B, OPN1SW, BASP1, ATRN, PLXND1, VWC2L, NKD2, OSMR, DEPDC1B, SFTA1P, ABCC12, KLHL11, OR6N2, OSBPL10, GALNT4, CACNG5, MMP16, SHANK2,
MAGEB1, PLVAP, VCX, LOC730101, GLYATL2, MAD1L1, PABPN1, HS6ST1, ABLIM2, PRTN3, LTBP4, LOC100128979, GPRASP1, LOC283683, CCR9, ASPHD1, OR2M5, OR1I1, WDR55, ANKRD9, CDK5R1, IMPG1, ALDH1A2, PDE7B, GOLGA2P7,
RRM2, ZKSCAN3, CCN5, PYDC2, RBPMS2, FBF1, CCSAP, PHOSPHO1, CLDND2, VSTM2A, TRIM45, INAFM1, POLDIP2, KDM1A, H4C13, LOC388849, POLRMT, FBXW9, SHFL, RIPOR1, MOSMO, STXBP1, NAPB, GHRH, MAPK8IP3,
PXMP4, FBXO10, SMARCD1, ACACA, TM9SF4, P2RY6, HDGFL1, OOEP, ZNF436, COASY, ERCC1, TCL1A, FAM186B, WDR5, TRDN, DNAAF11, BTBD1, EML6, UCN, FAM185A, ATP5MJ, MON1A, TPRXL, KCNQ4, CRYBG2,
CAGE1, SSBP3, S100A14, HIVEP3, SAFB, SPATA24, CEP57L1, ADAMTS13, LINC00619, HBQ1, IRS2, C20orf173, MAPK11, ZG16B, CRPPA, THOP1, LOC100130987, NNT, ITGA9, SHANK1, ZC3H3, COL3A1, ARHGAP44, AP1M2, RPL38,
PAPLN, ARL10, LOC100129138, KLHL25, DRC5, FGF4, RRP7BP, SYN1, DMRT3, WIZ, ACKR3, LINC02870, ZFYVE1, SNHG28, LRRC45, LRFN5, RPL36, PCDHA3, RGP1, FBLIM1, CNTN3, NIPAL2, RNU12-2P, LINC00671, NNMT,
ARID3A, CHRND, LRFN1, ZBTB21, DYRK1B, CHIT1, SLC22A6, TPX2, LINC00622, MIEF2, NUP50, CXCL14, HS6ST3, ZNF860, RASIP1, SLC45A4, NXPH2, ADRA1B, MPZ, TRIM54, GCNT4, CLIP3, GID4, USP20, ZNF777,
SOST, TMOD2, FGFR1OP2, GPR155, TNNT2, PLEKHF2, MFSD12, CITED2, EVL, VPS39

Low expression (1043):
TMED7 RTTN HPS3 ARID4B TBL3 SFPQ PRRC1 NBPF1 PRPS1L1 XPNPEP3 NCSTN RAD17 BET1 TMEM129 FOXF1 XPO4 PATZ1 PDCD4 HLA-H PTPN6 CKS1B L3MBTL2 SFTPA1 IST1 RNF185
HDHD3 SEL1L SUPT6H DIABLO ZNF561 CKM PEPD NPAT TMPRSS2 NSA2 MOV10 TIGD6 FAIM CERS2 TMEM31 ME2 ZNG1A BTN2A1 STX18 PLOD1 QSOX2 LOC646999 PSMC5 OR10P1 TMEM87A
GIMAP5 WBP1L HLA-DQA1 ABCE1 EIF4BP3 PCED1A ASPG PCP2 MARVELD3 HAGLR EIF2AK3 TASOR2 BTF3 PARVG HLTF SELENOS FRAT1 C18orf32 CEACAM1 SLC43A3 CHMP5 ANXA2R PDE6D ZNF24 PRPSAP2
CNMD DOLK SLC4A2 ZNF22 SYVN1 MGC70870 CENPH ZNF451 COPB1 EEF1A1P12 TFG FBXO15 LOC344382 FAM221A SRP9 TMCO1 DICER1 PSMA2 CENPVL1 E2F5 FUT3 MAPKAPK2 MLYCD BLZF1 NLRC5
RELA ARL13B CENPQ KTI12 SLC35B2 SEPTIN14 TDRD12 SHQ1 PCDHA8 ACER1 MAB21L3 NOAZFP NBEAL2 TP53INP1 C3orf62 SLC29A2 CD151 TIPE2 SRP54 NBR1 ACSL1 ZNF610 P3H4 TMEM214 ZBTB34
CLN5 ZNF676 RGL2 PIGS DHRS4L1 INTS2 NEK8 OR2A1 NCBP1 PHF1 SLC35F5 RPS26 ALPK1 PSMD10 ARIH2OS MAK16 STRADB CYP11A1 MFSD2A FBXO5 PCMTD1 PLEKHG4 SNX6 MYL12A TYMS
TTC31 HPS1 USP24 C1QTNF3 ZNF582 SRSF6 DDIT3 DND1P1 OR2T33 STARD3 EIF4G2 FAT2 LMF2 HOXC4 SPG21 FLJ42393 C8orf33 PYROXD2 ARF6 IDH1 SEC24B GIMAP6 ADPGK ABCD4 EXOC2
TMCO4 PREB PTCD3 YIPF6 DCT RNF166 ZNF319 WBP4 PSMC3IP UHRF1 HRH3 AIDA TFF2 NUP160 TRAM1 CEP170 FBXL22 TMEM60 ZBED5 SFT2D3 CCNK LOC440181 TAF12 TSC22D3 PRMT3
RIPK4 HECTD1 EIF3H DHODH NAP1L4 VHLL WFDC8 SBDS SCML1 MICA STK38 INPP1 APBA3 RPA1 TMEM41A SOAT1 ANKRD44 GFOD3P ASB12 LOC150776 SRPRB POLR2B C5orf15 EXOSC7 ISCA1
SRRT LOC283861 ANPEP TMCC2 DKFZP434F142 OSBPL11 IL10RB HSD17B7P2 IGF2R SLC7A7 CFAP184 ZC2HC1A PGPEP1 SUOX SET S100A3 SMG9 TTC23 LOC100128288 VPS26A TAL2 MYO3A NCAPD3 MTERF1 SYNGR2
AZI2 TMEM80 SELENOT SETSIP SLC71A2 NEK1 SPATA32 LRRN4CL FIRRM SGCE ZNF274 ASAH1 MYD88 INPP5K CHST4 C3orf38 TNFSF4 SLC2A11 TTC36 HIBADH SLC24A1 FSAF1 USP40 RETNLB LRCH3
ATF7 PRRC2C NHSL2 ANKIB1 UGT3A1 MRPS28 TIPIN CAND1 ZBTB9 USP3 OR5M9 C5orf22 HYAL2 TEKT4P2 PLAT PSMD6 TMC7 TOGARAM2 TMEM50B BTBD18 SAV1 OR7E5P SPPL2C RIC8B CENPC
TBP CNNM3 RWDD4 RUFY3 OXA1L CKS1BP6 RBM25 IFIT5 CETN3 PGGT1B FLYWCH2 SIDT2 LCA5L PIP ATRAID AK8 RCC1L CCT6B BMS1P4 B4GALT1 RPS27L ACBD3 SRGAP2C PHC1 CUTC
AKR1B1 OSTC TLR2 SESTD1 MED29 UCP2 UCKL1 GJB7 WDR53 ASCC2 HNRNPK SERHL HSPE1P7 POLA2 ALOX5 BTD TALDO1 GRIN3B C17orf58 SART3 CLDN15 ERI1 SLC22A1 TCEANC IFNAR2
AKAP1 HADHA PITHD1 PDCL TFAMP1 SLC35D2 LOC441528 ITGAM LINC01554 RBM39 TIE1 LMNB2 BAALC-AS2 TLR10 XPO6 C11orf65 HNRNPF ZNF263 ACCSL SLC22A4 LOC729088 LOC100506282 ZDHHC9 PTX3 ARAF
KRTAP10-5 RIPPLY3 NAP1L1 PLEK LOXL3 TDH ZNF345 FUNDC2 MORC2 FOXJ1 CTR9 HBEGF G6PC1 SUMF1 RIOK1 ODR4 DUT PRCP TNS2 SFXN1 ZC3H11A FAM209B NRROS MGA FAM199X
ZMYM1 CR2 PRKAB1 LOC389834 LOC148709 LINC01530 HLA-DQA2 ZNF765 ZNF430 RPL6 DNMBP ORMDL2 CREB3L4 GATD3 ADAM7 TBC1D9B PRKAG1 ABHD12 MYLK3 FANCC GRM6 UNG PIGY HMGCS2 ANKRD22
ITGB2 DPAGT1 TMEM179B OLFML1 RNF114 TRAIP MAMSTR SVOPL ZNF799 CRY1 FNTA PXDC1 CMPK1 SLC25A17 SNX5 IPPK LMO2 SLC35A2 SHMT1 EDEM2 HLA-G OR6M1 LINC00597 POLR1F CHD4
GET1 WDR89 ZNF589 POU2AF1 AFDN-DT ST18 HARS2 NKX2-2 RBM4B METTL17 SCTR FAM135A CCT5 NCAPG2 CCDC86 PRPSAP1 SLC4A5 H3C12 UFD1 LOC100288788 TMEM101 POMT1 VAMP4 TXNDC12 SNAPC3
SINHCAF INO80 OGFR RBM7 CLCN7 KRIT1 XKR8 TMEM14EP SYK LTBP2 DOLPP1 ACP6 DDX18 GPN3 PIGB HERC3 SLF2 ITPR3 STXBP3 LOC650157 LRRC1 HPS4 HAT1 CPA4 PSAP
LTBR ALKBH5 TSPAN32 SLC44A2 TMEM39A MAB21L2 TRIM24 PPP6R3 C5 NKAP AHCY ZFP90 RBM3 ARPC3P3 CGB5 LOC647030 FBXO8 SNRPGP15 LRRC37A16P CD19 TMCO6 HIC1 OR13C5 OR5A1 PTER
RPL14 ZNF207 AGPS PARPBP SPACA3 ZNF443 DUS3L TAS2R9 MYL3 PALD1 MCMBP GTF2A2 SNIP1 DCLRE1B INTS13 TRIM8 CRK LNPK TTPA NUB1 KIRREL1 ZNF397 SMIM15 KCNK5 TMEM230
ASF1A MRPS2 ERMAP SERPINA3 RPL19 SDHD CLCN1 SRSF3 LOC149351 EIF2D DDX60 HNRNPA1P12 CDC25A DIXDC1 ITGAE TMC4 CENPU FRMD8 ALG8 PCNA RER1 ALG10B ARHGEF15 USP53 SIPA1L3
ARL8A THRAP3 CRTC3 IL23A ZNF562 LOC440570 CBFB TP53INP2 MPZL3 LINC00334 UBIAD1 RHBDF2 ERMARD CNPPD1 RAB28 TM4SF1 RPL24 SON DDB1 NPC1 B4GALT7 MCM9 IER3IP1 TMEM163 SEC11A
GUSBP3 TAS2R20 ELMO2 WEE2-AS1 OIP5 SKIC8 GNRH1 CD1B TMEM69 ZNHIT6 CES5A GORASP2 ECI2 DENND4C IGSF6 SMAD2 PIPOX NADSYN1 ZNF366 CHIA ANP32B ZIC2 SHE RBIS ACP1
PNPLA5 SLC25A38 ZC3H13 LRRC58 TNFRSF10A PCBP3 CD163 HK2 SLC1A7 RHBDF1 DEFB121 PIGH LOC100507530 LOC100132831 SLC2A1 HAUS6 LOC389842 NUP62 ZHX2 ITM2B LPAR2 OSBPL2 SNX2 CILP FATE1
CPSF3 ARF4 ZNF585A KIAA1958 ERG28 LGALS14 UFL1 SWSAP1 SLC5A12 ZNF812P ZNF473 PARN FAABTP CD9 ACKR2 SAR1A SPATA1 RBPJP6 ZC3HC1 LOC100130100 TAP1 LINC02381 PALB2 NOP56P2 CYP4V2
PLIN2 ZNF76 AQR MTFR1L LOC339059 BCKDHB KRTAP13-1 EEF1B2 RCL1 TAF2 DET1 PRIMPOL SBDSP1 TPRA1 TARS1 CLEC7A RAB4A BTN3A1 NEU2 TMEM209 ENTPD5 MAEA SMAD6 FAM234A MAP7
BUD23 CICP22 MGC27345 TTC4 DSEL TTC32 WDR5B SEC22B SGK1 FAM76A HLA-C ZNF3 IGDCC4 SMARCD2 TPT1P4 CFAP126 PPIL1 RNF5 JAM3 CIAO2A STAT3 DLK1 EEF2K PRDX3 BEND3
ZNF623 ZIC1 CRKL ZNF691 EIF4E MS4A6E ARFIP1 CST7 LDLRAP1 PHF5A GINS3 CYB561D2 DNAH10 PRELID3B PHLDB1 SOCS4 MANBA PTPN12 GBE1 ZNF43 NOL7 TMEM41B MAP2K3 NOD1 DHX34
SESN2 TMCC3 AGBL3 EPB41L4A-AS2 WFDC3 COXFA4L2 ARHGEF39 TTC7A C18ORF21 LINC00265 DTD2 TTC38 SUSD3 CCDC138 AP3S2 BAZ1B KCNH2 TEKT3 TNPO1 ACTL7A WTAP WDR11 BOK ZNF655 LPXN
SLAIN1 LSM8 MCM3 ZBTB33 RALGAPA1 CNIH1 SMA4 TTC17 OSTM1 LOC441124 EFCAB12 NVL LOC646670 IL4I1 TRIM38 ZNF630 SYCE2 SEC23B ELMOD2 PRKX C17orf67 FDXACB1 HHIP-AS1 FGD4 SEC24A
CCT8 DDX24 CKAP2 NID1 SEC22C CCDC187 RAP2C VCAN CPQ IRAK4 RDH11 NCKAP5L SSB IL16 VLDLR LOC644135 TBCA CLDN22 LRATD2 SNX16 YTHDC1 TRAM1L1 MTHFSD BTF3P11 PLA2G4E
CRYL1 DMXL1 HLA-DPA1 KRTAP3-1 ANAPC10 EVA1C SRRM1 DNAH3 LAPTM4A TRIR SENP6 MUTYH ZCRB1 MORF4L1 ZSCAN25 TMEM18 EEF1A1 FLJ37035 MEGF10 LINC02693 CD93 CSNK1A1L RPL17P50 CFAP97 RPL5
GALNT13 AP3M1 OSBPL9 OTUD4 ASCL1 DSCR10 FAF2 PAFAH2 OR1D2 LOC649330 PPP1CC HNF1A PRR20A SLC66A1 SENP7 CCPG1 CFAP43 MPLKIP SERTAD3 LOC283701 IFI16 MRPL32 DNAJC9 POLR2C PABPC3
SHBG KIF26A MED12 AQP1 SNRNP48 PSTPIP1 DPH6 SEC61A2 SIGLEC8 DBF4B ASMT KDSR LSM2 ADCY3 TSPAN1 SYT9 ZC3H12A RAP1B SNRK MLLT1 EFNA1 SLC4A3 ZDHHC7 SLC16A11 TREM2
ARFGAP2 KRT13 CTNNA3 AFG2A SEC13 TOP3B HLA-K OR2T34 OR6Q1 HIF1A COMT EML3 WFDC21P NOTCH3 CYTL1 NCAPG KCTD5 TPT1P9 NSMCE3 CYB5R4 ZNF486 OR51A7 ARFGAP3 ATP10B SF3B6
POC5 BRD7P3 CA5B CEP120 TFE3 SLC7A1 TCTN3 CKS2 CCT6A2P ARVCF TBC1D3P5 ELP3 PI4K2B SLC39A6 LILRA4 OR5K3 RPGR PCBP1 ZCCHC4 NHLH1 COPZ1 CYB5R5 ZNF260 BPHL LMAN2
OR8B12 NLRC4 OR4K2 POM121L12 SLC71A1 JKAMP ZXDC NPM1P39 ACSM3 MIR4453HG NAA16 TMEM64 RRAGC HOMEZ CCDC43 KLHL7 TEX101 OR2H2 TAX1BP3 NCF1C SUPT16H STK35 ATP5F1EP2 IPO4 SPRR1B
FLJ44635 KRCC1 ATP6V0E2-AS1 P4HB ANGPT2 NRBP2 CCNE2 ZNF407-AS1 DNAJC18 RNPS1 ARID2 FOXB1 CENPL RBM41 ZFY PGM3 SEPSECS STAB1 DENND1B LINC00472 CFLAR ZNF20 HACD1 LOC646050 C19orf18
EFS PRSS36 SNAPC1 ZNF491 RBM23 PLLP H3-4 YWHAQ DSCC1 TM4SF18 RANBP3 FCGR3A SEMA6A RPS6KA5 LYPLA2 SNRPG LAP3 SLC31A1 ZNF407 LYRM1 LOC157562 TGM7 HLA-L RTCB BEST1
MED23 LINC00526 SUGT1 PODN CSGALNACT2 EXOG TIMELESS DENND11 TJP2 TLE4 CAPZA2 TLR1 KRT7 AK2 CHEK1 ACE TMEM88 OBSCN-AS1
